microRNA set: GO0005975 carbohydrate metabolic process
Species: Rattus norvegicus
Database: miEAA, miRWalk GO mature

microRNAs (1):
- rno-miR-214-3p
